Organism: Homo sapiens
Source: Harmonizome dataset GeneRIF Biological Term Annotations
Set type: biological term
Association: gene-biological term associations from literature-supported statements describing functions of genes
Measurement: association by literature curation

Genes (382):
ABCB5, ABCC8, ACE, ACHE, ADA, ADIPOQ, ADIPOR1, ADM, ADRB2, AGT, AHRR, AHSG, AKT1, ALG10B, ALK, ALOX15, AMBP, ANO2, ANO3, APAF1, APOA5, APOBEC3G, APOE, AR, ARHGAP4,
ATM, ATP1A3, ATP1A4, BARD1, BCHE, BCL2, BCL2L1, BCL2L12, BCL6, BDNF, BIRC5, BLM, BLVRA, BPI, BRAF, BRCA1, BRCA2, C3, C9orf72, CALCRL, CAPG, CASP12, CASR, CAT, CBS,
CCK, CCL18, CCL20, CCL3, CCL4, CCN1, CCR6, CD163, CD27, CD36, CD70, CDH1, CDH3, CDKN1A, CDKN2A, CDKN2B, CDX1, CDX2, CEACAM5, CFTR, CGB5, CHAT, CMA1, COL12A1, COL4A5,
COL8A2, COMT, CRB2, CREM, CTLA4, CTTN, CUL4A, CYGB, CYP19A1, CYP2D6, DDB1, DEFB1, DEFB4A, DHDH, DLGAP5, DLK1, DNASE1L3, DPY30, DRD1, DRD2, DSP, ECE1, EDNRB, EGF, EGFR,
EPB41L4B, EPCAM, ERBB2, ESR1, ETS2, EZH2, F7, F8, FADD, FAU, FBN1, FCAR, FCGR3A, FCN2, FGF2, FGF20, FLT1, FLT3, FLT4, FN1, FSHR, FURIN, GABRB3, GABRG2, GAST,
GATA1, GBA1, GFM2, GH1, GHR, GHRL, GNB3, GNRH1, GP6, GPHN, GREB1, GRN, GSK3B, GSN, H1-1, H1-2, H1-3, H2AX, HAVCR1, HIF1A, HLA-A, HLA-DRB1, HMMR, HMOX2, HP,
HRH3, HSD11B2, HSF1, HSP90AA2P, HSPA4, HSPA5, HTR1A, IAPP, IDH1, IDH2, IDO1, IFNA2, IFNG, IFNL3, IFT74, IGF1, IGF1R, IGF2R, IGHG1, IL17A, IL18BP, IL19, IL1B, IL20, IL22,
IL24, IL26, IL2RA, IL36A, IL4, IL6, ILF3, INHA, INS, INSL3, INSR, IRF4, JAK3, KCNA3, KCNA5, KCNH2, KCNJ2, KCNN4, KDM4B, KDR, KL, KLF10, KLF6, KLRC2, KLRD1,
KMT2A, KRAS, KSR1, LAMTOR2, LEPR, LGALS2, LGALS3, LGALS7, LHX1, LRRK2, MAMLD1, MAOB, MAPK1, MAPK3, MAPT, MARS1, MBL2, MCL1, MGMT, MIR124-3, MIR128-1, MIR145, MIR17, MIR200A, MIR200B,
MIR20A, MIR221, MMP14, MMP3, MMP9, MRE11, MTHFD1, MTHFR, NAMPT, NBN, NEWENTRY, NF1, NGF, NHERF1, NLRP10, NLRP2, NLRP7, NOD2, NOP53, NOS2, NOS3, NPY, NR1H3, NR3C2, NR5A1,
NRP1, NRP2, NTRK1, NUCLEOLIN, ONECUT1, OPRD1, P2RX2, P2RX3, P2RX4, P2RX6, PAK1, PARP12, PAX9, PDGFRA, PDGFRB, PEAK1, PEBP1, PEG3, PGR, PIK3CA, PLAG1, PLCB2, PLD2, PLOD1, PLOD2,
PLOD3, POLG, POR, PPARG, PPOX, PPP1CC, PPP1R8, PRAME, PRDM1, PRKAA1, PRMT5, PRND, PROM1, PROP1, PSEN1, RAB27A, RAB3B, RAB3C, RAC1, RAD50, RAD51, RANBP9, RASGRP3, RASSF7, RB1,
RHBG, RHCG, RIGI, RMI1, RNASEL, ROCK1, RPIA, RUNX3, S100A14, SCAMP2, SCARB1, SCGB2A2, SDC1, SERPINA1, SH3GL2, SH3PXD2A, SLC12A6, SLC15A1, SLC18A2, SLC28A2, SLC28A3, SLC46A1, SLC6A2, SLC6A3, SLC6A4,
SLC9A1, SMAD4, SNCA, SNX5, SNX6, SOD2, SOS1, SOX9, SPTLC3, SRC, SRD5A2, SRGAP1, SRGAP3, STAR, STAT1, STAT2, STAT3, STIM1, TACSTD2, TERT, TFF1, TGFB1, TH, THBD, TIMP1,
TIPARP, TLR2, TNF, TOP1, TOP3A, TP53, TPH1, TPM1, TRIM28, TRPC1, TRPC4, TRPC6, TRPM3, TRPM6, TSPO, TTN, TYROBP, UBE2S, UCHL1, UGT1A1, UPK3A, VDR, VEGFA, VHL, VTCN1,
WASL, WT1, XPC, YWHAB, YWHAE, ZC3HAV1, ZNF217

Gene set: constitute
